Organism: Canis lupus familiaris
Source: Gene Ontology annotations
Aspect: cellular component
Evidence codes: IBA biological aspect of ancestor; IEA electronic annotation

Genes annotated directly (4):
- ARL6IP1 (ARL6 interacting reticulophagy regulator 1): part of, IEA
- SEC61A1: part of, IBA; IEA
- SEC61A2: part of, IBA
- SEC61B: part of, IEA; IBA

GO term: Sec61 translocon complex
A translocon complex that contains a core heterotrimer of conserved alpha, beta and gamma subunits, and may contain additional proteins (translocon-associated proteins or TRAPs); in budding yeast the core proteins are Sec61p, Sbh1p, and Sss1p. The Sec61 translocon complex functions in cotranslational and posttranslational translocation events.
Identifier: GO:0005784
Parent terms: is a translocon complex
